Condyloma
Homo sapiens, Harmonizome dataset DisGeNET Gene-Disease Associations

Link: https://www.disgenet.org/browser/0/1/0/C3251817
Set type: disease
Association: gene-disease associations curated from genetic association studies
Measurement: genetic association by data aggregation from genome-wide association and other genetic association studies

Genes (86):
NDRG1, ZAP70, VEGFA, NR0B2, ARTN, CD274, JAK1, TNC, IGF1R, IL22, IL2, CDKN2A, PCNA, SULT2A1, CDKN1A, RBP1, CADM1, UBL4A, DEFA1, ESR1, IL6, IL33, WNT1, XCL1, IL21,
ZNF415, PIK3CA, DNAJA4, IL10, FOXP3, IFNA1, AGRP, IDUA, MKI67, YAP1, TGFB1, PRKRA, TTK, BIRC3, STAT2, IFNA2, TP53, IL18, PDZD2, PIN1, RPS27, DEFB4B, TYK2, PIK3CB, IFNA13,
EGFR, SOCS2, DEFB4A, GLB1, IFNB1, PDXP, SERPINF1, KRT19, IRF2, PIAS1, PIK3CD, CXCL10, RBBP6, STS, ICAM3, IFNG, PTPN11, PKP1, MPEG1, BIRC7, IRF1, MBL2, XIAP, BCL2, G6PD,
ERBB2, DEFA1B, PYCARD, JUN, MIB1, FCGRT, PNPLA2, STAT1, PGR, PTPN6, PIK3CG
